Monocyte-dendritic cell progenitor cell, Fetal liver
Homo sapiens, CellMarker 2.0

Papers: Comparative analysis of cell lineage differentiation during hepatogenesis in humans and mice at the single-cell transcriptome level. Cell research 2020 (PMID 32690901)
Tissue: Fetal liver
Condition: normal

Marker genes (2):
- CCR2 (C-C motif chemokine receptor 2): experiment (PMID 32690901)
- CSF1R (colony stimulating factor 1 receptor): experiment (PMID 32690901)
